Signature: StemCell_Cui05_71genes
Species: Homo sapiens
Database: GeneSigDB
Description: TableS1. Classification of NO•-Upregulated Genes. Complete list of genes upregulated by NO• Genes are classified by function and fold change from control is shown. a Fold change comparing glutathione (GSH) to S-nitrosoglutathione (GSNO)-treated cells is expressed as the mean ± SE (N = 7)
Tissue: Stem Cell
Study organism: Human
Platform: affy_HuGeneFL
Source paper: PMID 16269079, TableS11

Genes (71):
- VLDLR (very low density lipoprotein receptor)
- SQSTM1 (sequestosome 1)
- CDKN1A (cyclin dependent kinase inhibitor 1A)
- ATF4 (activating transcription factor 4)
- MARS1 (methionyl-tRNA synthetase 1)
- ADM (adrenomedullin)
- NFKBIA (NFKB inhibitor alpha)
- CBS (cystathionine beta-synthase)
- IER3 (immediate early response 3)
- DUSP5 (dual specificity phosphatase 5)
- JUN (Jun proto-oncogene, AP-1 transcription factor subunit)
- GLUL (glutamate-ammonia ligase)
- GDF15 (growth differentiation factor 15)
- ATF3 (activating transcription factor 3)
- NFKBIE (NFKB inhibitor epsilon)
- S100A13 (S100 calcium binding protein A13)
- ICAM1 (intercellular adhesion molecule 1)
- JOSD1 (Josephin domain containing 1)
- CXCL2 (C-X-C motif chemokine ligand 2)
- INHBA (inhibin subunit beta A)
- ETS2 (ETS proto-oncogene 2, transcription factor)
- TNF (tumor necrosis factor)
- RIT1 (Ras like without CAAX 1)
- KYNU (kynureninase)
- VGLL4 (vestigial like family member 4)
- TNFAIP2 (TNF alpha induced protein 2)
- PMAIP1 (phorbol-12-myristate-13-acetate-induced protein 1)
- STX3 (syntaxin 3)
- SLC1A5 (solute carrier family 1 member 5)
- BNIP3 (BCL2 interacting protein 3)
- SLC3A2 (solute carrier family 3 member 2)
- DUSP4 (dual specificity phosphatase 4)
- NDRG1 (N-myc downstream regulated 1)
- GRB10 (growth factor receptor bound protein 10)
- EIF4G1 (eukaryotic translation initiation factor 4 gamma 1)
- RGS16 (regulator of G protein signaling 16)
- TNFSF9 (TNF superfamily member 9)
- CXCL8 (C-X-C motif chemokine ligand 8)
- SLC2A5 (solute carrier family 2 member 5)
- ACSL1 (acyl-CoA synthetase long chain family member 1)
- EGR2 (early growth response 2)
- E2F1 (E2F transcription factor 1)
- SLC2A3 (solute carrier family 2 member 3)
- PGD (phosphogluconate dehydrogenase)
- OSM (oncostatin M)
- IL1B (interleukin 1 beta)
- CEBPB (CCAAT enhancer binding protein beta)
- CDC6 (cell division cycle 6)
- TM4SF1 (transmembrane 4 L six family member 1)
- FUS (FUS DNA/RNA binding protein)
- PIM1 (Pim-1 proto-oncogene, serine/threonine kinase)
- HBEGF (heparin binding EGF like growth factor)
- NQO1 (NAD(P)H quinone dehydrogenase 1)
- PLIN2 (perilipin 2)
- CTH (cystathionine gamma-lyase)
- SLC2A1 (solute carrier family 2 member 1)
- TNFAIP3 (TNF alpha induced protein 3)
- FOSL2 (FOS like 2, AP-1 transcription factor subunit)
- GSR (glutathione-disulfide reductase)
- IER2 (immediate early response 2)
- GCLM (glutamate-cysteine ligase modifier subunit)
- HMOX1 (heme oxygenase 1)
- EIF5 (eukaryotic translation initiation factor 5)
- BTG1 (BTG anti-proliferation factor 1)
- CCNE1 (cyclin E1)
- CYTIP (cytohesin 1 interacting protein)
- UPP1 (uridine phosphorylase 1)
- FCAR (Fc alpha receptor)
- RGS1 (regulator of G protein signaling 1)
- UNG (uracil DNA glycosylase)
- FLNB (filamin B)
